TIF5
Saccharomyces cerevisiae, YeastEnrichr library PPI Hubs BioGRID 2018

Set type: interaction partners of the named gene

Genes (61):
RPG1, YPK1, RPL7A, ULP2, TIF4632, TPK2, PRT1, DED1, RPL16B, FUN12, ATG9, TIF11, TIF35, RPS4A, PAT1, SBP1, RLI1, KTR5, SSB1, CKA2, NOP7, SUI2, GCD11, RPS0A, GCD6,
GCD7, HCR1, RPL18A, SCD6, TIF34, CRM1, SUA7, RPS5, RPS11A, RPS9B, TIF4631, UTP6, RPS3, HSP104, SSB2, LSG1, NIP1, NOG1, ESP1, RPN11, RPS22A, SPT5, DHH1, RPS7B, VIR1,
UBC, PSG1, SUI3, PUF3, SUI1, RPL13A, YCK1, RPL16A, RPS6A, RPS7A, RPL6A
